GO term: cytosine C-5 DNA demethylase activity
Species: Aspergillus nidulans FGSC A4
Database: Gene Ontology annotations
Description: Catalysis of the reaction: methyl-dCpdG DNA + H2O = dCpdG DNA + methanol. This reaction is the hydrolytic removal of the methyl group on the 5 position of cytosine in DNA.
Identifier: GO:0051747
Synonyms: DNA methyltransferase activity acting on cytosine C-5
Parent terms: is a hydrolase activity; is a DNA demethylase activity
Aspect: molecular function
Evidence codes: IBA biological aspect of ancestor

Genes annotated directly (2):
- ANIA_03951 (uncharacterized protein): enables, IBA
- ANIA_07782 (alpha-ketoglutarate-dependent dioxygenase AlkB family protein): enables, IBA
